# response to ethanol

Organism: Homo sapiens
Source: miEAA, miRPathDB GO Biological process mature

microRNAs (9):
hsa-miR-125a-5p hsa-miR-125b-5p hsa-miR-146a-5p hsa-miR-155-5p hsa-miR-21-3p hsa-miR-29a-3p hsa-miR-29b-3p hsa-miR-92a-1-5p hsa-miR-96-5p
